Organism: Homo sapiens
Source: Enrichr library IDG Drug Targets 2022
Set type: protein targets of a drug or compound
Resource: https://drugcentral.org/

Genes (21):
ABCB1 ABCG2 ADORA1 ADORA2A ADORA3 ADRA1A ADRA1B ADRA1D ADRA2A ADRA2B ADRA2C CACNA1C CACNA1D CACNA1H CACNA1S CYP2C9 CYP3A4 KCNA4 MDH1 NR1I2 SLC29A1

Set: Nicardipine
